mitochondrial large ribosomal subunit (GO:0005762)
Drosophila melanogaster, FlyEnrichr library GO Cellular Component 2018

Set type: genes annotated to a Gene Ontology cellular component

Genes (49):
mRpL53 mRpL47 mRpL52 mRpL41 mRpL4 mRpL44 mRpL9 mRpL36 mRpL11 mRpL54 mRpL17 mRpL55 mRpL18 mRpL45 mRpL32 mRpL3 mRpL40 mRpL22 mRpL13 l(2)10685 mRpL16 mRpL12 mRpL23 mRpL21 mRpL15
mRpL35 mRpL49 mRpL48 mRpL10 mRpL30 mRpL27 mRpL14 mRpL37 CG6094 mRpL28 mRpL50 mRpL39 mRpL2 mRpL46 mRpL43 mRpL51 mRpL1 mRpL33 mRpL38 mRpL42 mRpL20 mRpL34 mRpL19 mRpL24
